organelle membrane
Bos taurus, Gene Ontology annotations

A membrane that is one of the two lipid bilayers of an organelle envelope or the outermost membrane of single membrane bound organelle.

Identifier: GO:0031090
Parent terms: is a membrane; part of membrane-bounded organelle
Child terms with annotated genes: endoplasmic reticulum membrane (868); vesicle membrane (724); organelle inner membrane (509); extrinsic component of organelle membrane (12); nuclear membrane (166); mitochondrial membrane (709); Golgi cisterna membrane (56); trans-Golgi network membrane (37); photoreceptor disc membrane (17); bounding membrane of organelle (1431); perinuclear endoplasmic reticulum membrane (2)
Aspect: cellular component
Further genes annotated only to more specific terms: 2753
Evidence codes: ISS sequence or structural similarity

Genes annotated directly: located in, ISS (6):
ATP8A1, ITM2B, MAP1LC3A, MAP1LC3B, SLC22A17, VOPP1
